Gene set: Cyclovirus PK5510 capsid protein (gene: cap)
Species: Homo sapiens
Database: Enrichr library Virus-Host PPI P-HIPSTer 2020
Set type: human proteins that interact, or are predicted to interact, with a virus or viral protein
Resource: http://phipster.org/

Genes (16):
ATM, ELAVL1, GRB2, NPM1, PFAS, SFN, SRC, STAT1, STAT3, SUMO1, YWHAB, YWHAE, YWHAG, YWHAH, YWHAQ, YWHAZ
